Set: TG(15:0/22:4(7Z,10Z,13Z,16Z)/20:2n6)
Species: Homo sapiens
Database: Harmonizome dataset HMDB Metabolites of Enzymes
Link: http://www.hmdb.ca/metabolites/HMDB43585
Set type: metabolite
Association: protein-metabolite associations by manual literature curation
Measurement: association by literature curation

Genes (34):
CEL PNLIPRP1 LIPG APOA1 MOGAT3 DGAT2 APOE LIPC MOGAT2 PLB1 PNPLA4 MGLL APOA5 LIPA SLC27A1 CES1 PNLIPRP2 PNPLA3 P4HB LIPF APOB CPT2 APOC3 CD36 PNLIP
DGAT1 APOA4 MTTP MOGAT1 LIPE CPT1A LPL CPT1B CETP
